# uridine nucleosidase activity

Organism: Arabidopsis thaliana
Source: Gene Ontology annotations
Aspect: molecular function
Evidence codes: IBA biological aspect of ancestor; IDA direct assay; IEA electronic annotation; IMP mutant phenotype; ISS sequence or structural similarity

Catalysis of the reaction: H2O + uridine = ribofuranose + uracil.

Genes annotated directly (2):
- URH1 (uridine-ribohydrolase 1): enables, IDA PMID:19293370; IDA PMID:30787180; IMP PMID:37334828; IEA; 1 more
- URH2 (uridine-ribohydrolase 2): enables, IEA; ISS

Identifier: GO:0045437
Synonyms: uridine hydrolase activity
Parent terms: is a ribosylpyrimidine nucleosidase activity
